GO term: chondrocyte differentiation involved in endochondral bone morphogenesis
Species: Mus musculus
Database: Gene Ontology annotations
Description: The process in which a chondroblast acquires specialized structural and/or functional features of a chondrocyte that will contribute to the development of a bone. A chondrocyte is a polymorphic cell that forms cartilage.
Identifier: GO:0003413
Parent terms: is a chondrocyte differentiation; part of cartilage development involved in endochondral bone morphogenesis
Child terms with annotated genes: growth plate cartilage chondrocyte differentiation (11); chondrocyte development involved in endochondral bone morphogenesis (10)
Aspect: biological process
Evidence codes: IEA electronic annotation; IMP mutant phenotype; ISO sequence orthology; ISS sequence or structural similarity

Genes annotated directly (5):
- Trip11 (thyroid hormone receptor interactor 11): acts upstream of or within, IMP (occurs in humerus cartilage condensation) PMID:20089971
- Ihh (Indian hedgehog): acts upstream of or within, IMP PMID:25639508
- Axin2 (axin 2): acts upstream of or within, IMP PMID:19623616
- Sox9 (SRY (sex determining region Y)-box 9): involved in, ISS; IEA; ISO
- Scube2 (signal peptide, CUB domain, EGF-like 2): acts upstream of or within, IMP PMID:25639508

Further genes annotated to more specific terms (12):
- Tgfbr2 (transforming growth factor, beta receptor II)
- Smpd3 (sphingomyelin phosphodiesterase 3, neutral)
- Atf2 (activating transcription factor 2)
- Nppc (natriuretic peptide type C)
- Col27a1 (collagen, type XXVII, alpha 1)
- Ctdspl2 (CTD small phosphatase like 2)
- Rarg (retinoic acid receptor, gamma)
- Matn1 (matrilin 1, cartilage matrix protein)
- Ext1 (exostosin glycosyltransferase 1)
- Cst5 (cystatin D)
- Poc1a (POC1 centriolar protein A)
- Serpinh1 (serine (or cysteine) peptidase inhibitor, clade H, member 1)
